hercynylcysteine sulfoxide absent from cell
Schizosaccharomyces pombe, PomBase single-locus phenotype annotations

A cell phenotype in which the amount of hercynylcysteine sulfoxide measured in a cell is too low to detect.

Identifier: FYPO:0003513
Synonyms: hercynylcysteine sulphoxide absent from cell
Parent terms: is a substance absent from cell

Genes whose perturbation gives this phenotype (1):
- egt1 (ergothioneine biosynthesis protein Egt1): egt1delta (deletion, Substance quantification) PMID:24828577
